# Gucy1a2

Organism: Mus musculus
Source: miEAA, miRTarBase mature

microRNAs (1):
- mmu-miR-190a-5p
